Organism: Danio rerio
Source: FishEnrichr library Phenotype GeneRIF Predicted zscore
Set type: genes predicted for the term from their co-expression with genes already linked to it

Genes (99):
- cers2b (ceramide synthase 2b)
- meox1 (mesenchyme homeobox 1)
- bms1 (BMS1 ribosome biogenesis factor)
- alcamb (activated leukocyte cell adhesion molecule b)
- apela (apelin receptor early endogenous ligand)
- akap12b (A-kinase anchoring protein 12b)
- nog1 (noggin 1)
- nucleolin (nucleolin multifunctional protein)
- rarab (retinoic acid receptor, alpha b)
- bmp2b (bone morphogenetic protein 2b)
- sec31a (SEC31 homolog A, COPII coat complex component)
- irx7 (iroquois homeobox 7)
- igf2bp1 (insulin like growth factor 2 mRNA binding protein 1)
- ryk (receptor like tyrosine kinase)
- tfap2a (transcription factor AP-2 alpha)
- efnb2b (ephrin B2b)
- gsc (goosecoid)
- dpy30 (dpy-30 histone methyltransferase complex regulatory subunit)
- her8a (hairy-related 8a)
- dld (deltaD)
- otx2a (orthodenticle homeobox 2a)
- ephb4b (eph receptor B4b)
- olig4 (oligodendrocyte transcription factor 4)
- her1 (hairy-related 1)
- sae1 (SUMO1 activating enzyme subunit 1)
- fzd7a (frizzled class receptor 7a)
- fbl (fibrillarin rRNA 2'-O-methyltransferase)
- elavl1a (ELAV like RNA binding protein 1a)
- fgf3 (fibroblast growth factor 3)
- lfng (LFNG O-fucosylpeptide 3-beta-N-acetylglucosaminyltransferase)
- ajuba (ajuba LIM protein)
- gspt1l (G1 to S phase transition 1, like)
- rax (retina and anterior neural fold homeobox)
- foxa2 (forkhead box A2)
- arf1 (ARF GTPase 1)
- nkx2.7 (NK2 transcription factor related 7)
- id1 (inhibitor of DNA binding 1, HLH protein)
- esco2 (establishment of sister chromatid cohesion N-acetyltransferase 2)
- tdgf1 (teratocarcinoma-derived growth factor 1)
- hdac1 (histone deacetylase 1)
- yap1 (Yes1 associated transcriptional regulator)
- cdx4 (caudal type homeobox 4)
- hes6 (hes family bHLH transcription factor 6)
- ddx39ab (DExD-box helicase 39Ab)
- fgf8a (fibroblast growth factor 8a)
- cyp2aa9 (cytochrome P450, family 2, subfamily AA, polypeptide 9)
- hoxb1a (homeobox B1a)
- chrd (chordin)
- dbt (dihydrolipoamide branched chain transacylase E2)
- wnt5b (wingless-type MMTV integration site family, member 5b)
- cyp26a1 (cytochrome P450 family 26 subfamily A member 1)
- kri1 (KRI1 homolog)
- hes3 (hes family bHLH transcription factor 3)
- fgf24 (fibroblast growth factor 24)
- sfrp1a (secreted frizzled-related protein 1a)
- lft1 (lefty1)
- etv4 (ETS variant transcription factor 4)
- ybx1 (Y box binding protein 1)
- msgn1 (mesogenin 1)
- wls (Wnt ligand secretion mediator)
- crabp2b (cellular retinoic acid binding protein 2, b)
- actl6a (actin like 6A)
- ror2 (receptor tyrosine kinase-like orphan receptor 2)
- cdkn1ca (cyclin dependent kinase inhibitor 1Ca)
- panx1a (pannexin 1a)
- tbxta (T-box transcription factor Ta)
- selenoh (selenoprotein H)
- gpc4 (glypican 4)
- snai1a (snail family zinc finger 1a)
- foxi1 (forkhead box i1)
- smarca4a (SWI/SNF related BAF chromatin remodeling complex subunit ATPase 4a)
- pes1 (pescadillo ribosomal biogenesis factor 1)
- ddx27 (DEAD-box helicase 27)
- hspb1 (heat shock protein family B (small) member 1)
- ssrp1a (structure specific recognition protein 1a)
- krt8 (keratin 8)
- snu13b (SNU13 homolog, small nuclear ribonucleoprotein b (U4/U6.U5))
- fgfr1a (fibroblast growth factor receptor 1a)
- ruvbl2 (RuvB-like AAA ATPase 2)
- dlx3b (distal-less homeobox 3b)
- dvl2 (dishevelled segment polarity protein 2)
- prim1 (DNA primase subunit 1)
- fezf2 (FEZ family zinc finger 2)
- ewsr1a (EWS RNA binding protein 1a)
- nop10 (NOP10 ribonucleoprotein homolog (yeast))
- smo (smoothened, frizzled class receptor)
- vangl2 (VANGL planar cell polarity protein 2)
- gar1 (GAR1 ribonucleoprotein)
- lamb1a (laminin subunit beta 1a)
- nom1 (nucleolar protein with MIF4G domain 1)
- rbmx (RNA binding motif protein X-linked)
- fzd7b (frizzled class receptor 7b)
- metap2b (methionyl aminopeptidase 2b)
- ccnd1 (cyclin D1)
- rad21a (RAD21 cohesin complex component a)
- ism1 (isthmin 1)
- myf5 (myogenic factor 5)
- hells (helicase, lymphoid specific)
- ncaph (non-SMC condensin I complex, subunit H)

Set: presumptive neural plate
